Set: MP_ABNORMAL_OVAL_CELL_PHYSIOLOGY
Species: Mus musculus
Database: MSigDB 2026.2.Mm, Mammalian Phenotype Ontology
Description: any functional anomaly of adult liver-specific stem cells; a blast-like cell capable of self renewal and multipotent differentiation, the oval cell is capable of differentiating into mature hepatocytes or cholangiocytes
Exact source: MP:0010042

Members (6):
- Adamts7 (ADAM metallopeptidase with thrombospondin type 1 motif 7)
- Entpd5 (ectonucleoside triphosphate diphosphohydrolase 5)
- Ift88 (intraflagellar transport 88)
- Il6 (interleukin 6)
- Tnfrsf12a (tumor necrosis factor receptor superfamily, member 12a)
- Tnfrsf1a (tumor necrosis factor receptor superfamily, member 1a)
